ZHX2 (zinc fingers and homeoboxes 2)
Homo sapiens, DoRothEA, low-confidence levels D and E

Confidence scale: A (highest, curated) to E (lowest, predicted from motifs or co-expression)

Confidence D, negative mode of regulation (498):
ZNF213, MAP1LC3B, CDK10, EHMT1, LINC01276, LDLR, C20orf204, RAD9A, SSTR5, HNRNPF, CUEDC1, CBX4, RPH3AL, ARHGAP27, VWCE, CLIC1, ORMDL3, VGLL4, NCOA4, PTPA, ZNF839, CTDSP1, MCF2L, HSP90B1, SMG6,
SERPINF1, JPT1, RORA, TMC6, PKMYT1, ARHGEF17, DIAPH1, ID2, TTYH3, ZNF782, PKP3, SLC66A2, PIPOX, KIFC3, SIAH1, AFP, ZFP36L1, SBNO2, COG1, TADA2B, AC104534.3, OSGIN1, RTKN, NXN, ACTG1,
DOK1, MXRA8, TRAPPC12, EHD1, CCDC57, OBSL1, TOM1, HDAC5, SERPINB6, GPRC5C, MED15, GPR137, VAT1, DCTPP1, PRDM16, KLHL21, DAZAP1, HNRNPL, SLC43A2, TRIM47, STX1B, MADD, FGFR3, ZNF692, GPER1,
CCNE1, TLE5, PYGB, ISOC2, LMF1, SDC1, ZNF569, SEMA4C, CHP1, WDR18, ASCL2, SRSF6, TTLL4, FAM13A, WBP1, EXOC3L4, TMEM9, ABL1, FKBP5, ACYP2, IRF2BP1, CD7, DHX30, LINC00598, HSPA8,
CDC42EP1, ZNF790, STC2, ZBTB46, ADAP1, TMEM134, SNX8, ALDOA, TP53I3, PTMA, ABCC3, REX1BD, ESRP2, TRAF2, GOLIM4, MKKS, SYNJ2, TGFBR3L, HOOK2, MSI2, FRAT1, MFSD11, SECTM1, ETV4, TCAF1,
CCSAP, YY1, PKNOX1, ATG4B, SLC23A2, ZBTB14, TTC7A, ICAM1, TBX2, SPTBN1, ZBTB38, FN1, NRL, CYP2W1, SYNCRIP, L3MBTL1, AXIN2, GNA11, ACIN1, NTMT1, TRAF7, LINC00963, SPTAN1, ESYT2, SPG7,
TRIM41, PHLDB1, LASP1, NRSN2, UBE2D3, FZD5, BCL6, ANKRD11, PACSIN2, STMN3, SPHK1, TOB1, FOXP1, GSDMD, TEDC1, SLC25A12, MYH10, STK35, EPAS1, SLC16A3, SPAG4, LGALS8, HPCAL1, HIVEP2, ZNF367,
MYORG, SH3BP4, WBP2, C3, ELL, FOXA2, ZNF263, NFE2L2, RHOF, PANK4, FAAP20, GREB1, DCUN1D4, FOXN2, GNAS, LZTS3, GALK2, TNS3, ENTPD1, TRIB1, ZNF514, ITPKA, GRAMD1A, KDM6B, HNF1B,
DLC1, FGD4, FAM177A1, NCOR2, ISG15, PLD1, UTS2R, REV1, ADSS1, DOCK6, ABCA7, PCF11, CYB561, CDC42EP4, SQSTM1, PDK1, IGF2BP1, MAD1L1, PRKAA1, ISCA1, C2orf42, UBC, MIER1, SRCIN1, BHLHE40,
MXI1, TRIM65, HAPSTR1, SNORC, SUB1, AGAP1, MCRIP2, HMGB1, SP3, PRKAR1A, CYB5R3, ARSG, PPP1R3E, MADCAM1, NEIL1, ZNF398, UNC13D, MGRN1, BRD4, ATF7IP, SRSF11, CORO1C, ZNF503, ZNF395, METTL21A,
NDUFAF6, CYB5A, LINC01270, HNF1A, ZNF280D, ANO7, ARID3A, WRAP53, MNT, KISS1R, COMT, SYTL1, MRPL28, VAMP5, PRKCZ, KAT6B, TBC1D14, NFIL3, NR4A1, ASAH1, LMNA, BSG, SRC, SLC3A2, EGLN3,
PPP1R3G, BAIAP2, USP25, RPL27A, PRKACA, CENPT, SMAD7, RNF220, ATP5F1D, MAP3K8, PARN, AC132217.4, SERPINB1, GSE1, SPAG1, PRPF40B, TEX9, EEF1A1, ZNF580, LTO1, NUP210, WDR59, ARID1A, SEC14L1, FOXA1,
STT3B, FANCC, JADE2, ZBTB1, PTP4A1, SLC27A5, AHCY, MIDN, SRSF5, NDRG1, HSP90AB1, SFI1, EPCAM, EPHA2, ZBTB35, SH3GL1, ERI2, LSR, NEAT1, B3GNT2, FSTL3, IVD, TUBB4B, MGA, BCAR3,
ZFP30, IGF2R, CFDP1, CIRBP, ING5, NFIC, NR2F6, SEC14L4, ZNF490, TCF25, TBCD, TFAP4, EFNA1, PTBP1, VEGFA, KLF11, ADRA1D, TLNRD1, KLF10, NCOA7, DLEU2, INSM2, USP39, GET4, LINC00921,
OSBP2, GARNL3, CHD9, OSBPL9, BRD2, VPS28, DPY19L3, SHH, RHO, CDC14B, TIMM17B, ITGB2, GATAD2A, IRS3P, APRT, GPX4, DIDO1, TMEM250, TBCB, REPIN1, DNMT3A, ZNF518A, SESN1, SLCO4A1, SOD2,
ADCY7, JMJD1C, PPP6R3, LAMB1, CTDSP2, CTD, PARP10, NGLY1, PSMC5, DNAJB1, SKI, FOXO3, MYO1C, POR, TMEM120B, PPCDC, PATZ1, COMTD1, ISYNA1, PCBP1, KDM2B, KRT8, NUCLEOLIN, LINC01132, NPM2,
ST6GAL1, SOWAHA, SCAP, RARA, DNM2, KHK, HDAC7, ZBTB4, PLIN2, YWHAZ, SDR39U1, H6PD, FN3K, ACD, ARID1B, NTHL1, SH3D19, PIK3R1, TFEB, ARSA, GPBP1L1, CCNJL, SATB2, RAB11FIP3, FTSJ3,
AJUBA, ACVR2A, BCOR, PDE9A, PHYH, HGSNAT, ELF2, PLK3, IL1R1, HSF4, KDM6A, CPLX2, ERBB3, CCND1, ODAD1, LINC02145, CDKN1A, PRPF31, ASPSCR1, FOXK2, MFSD6, ARMC5, KCNAB2, PLEKHG2, BCAR1,
NFKBIA, RNH1, DECR2, TNS2, CTSB, PIM3, RRBP1, TXNRD1, SREBF1, QTGAL, SCNN1A, NADK, MSRB1, BZW1, ABHD12, AMPD3, DNMT1, IST1, SEPTIN9, SLC22A31, WHRN, KANSL1, PER1, ARPC1B, TCEA2,
SPAG9, F12, ACTB, ARHGEF16, MICAL3, SRRM1, GDF15, SH3YL1, MAPK13, JUP, NOL4L, TP53BP2, ANP32B, DGKQ, FBF1, HDLBP, ACLY, CCNA2, LINC00511, ZNF276, FAM193A, GNG4, PLEC
